Transcription factor: ZNF580 (zinc finger protein 580)
Species: Homo sapiens
Database: ChEA3, ARCHS4 co-expression library
Content: the 300 genes whose expression follows the factor's most closely across public RNA-seq samples

Co-expressed genes (300):
ATP6V0C, SF3A2, ZNF865, RAB11B, FBRSL1, PPDPF, MZT2B, UBALD1, AKT1S1, PTOV1, FBRS, TMUB1, PRR12, TMEM259, UBE2M, ZNF358, PPP1R12C, INO80E, BTBD2, CTDNEP1, CHCHD10, CCDC106, ARHGDIA, ERF, H1-10,
TAF10, NME4, CIC, MED25, GNB2, ZNF787, RBM42, SSBP4, SCAF1, ZYX, SNRNP70, ATN1, MAP2K2, IRF2BP1, ARL8A, MLLT1, EMD, GSK3A, ZDHHC8, GLI4, CLASRP, ZMIZ2, TSC22D4, PRAF2, HSF1,
RAB5C, ABHD17A, RTL8C, UBALD2, SLC33A2, KLF16, HES4, MXD4, HDAC10, RPL28, GRINA, PRR7, PRR14, RPS15, SIX5, TGFB1, CAPNS1, LMF2, PTMS, PPP6R1, SLC2A4RG, SHARPIN, SNRPA, CSNK1D, LENG8,
PLPPR2, STUB1, MBOAT7, STRN4, CNOT3, MTA1, PGLS, CHERP, HMG20B, ZBTB45, ZNF598, MAP1S, SDF4, GPAA1, NOP53, JUND, PDLIM7, GPR137, RNF126, MCRIP2, PTPN23, CTXN1, TLE5, NPDC1, WASH6P,
RAVER1, MAP3K11, EPN1, RING1, OGFR, EDF1, ZFTRAF1, TP53I13, RALY, RNF208, DPP7, PKN1, MCRIP1, FAM89B, EML3, MZF1, JMJD8, ARL6IP4, TELO2, TRABD, VPS9D1, MAP7D1, SORBS3, NENF, MAZ,
CRTC2, PRKCSH, RPS2, SH3GL1, RFNG, NELFB, REXO1, CLPTM1, RNASEK, ANAPC2, NCOR2, GNAI2, MIB2, RHOT2, GRAMD1A, CFL1, NUCB1, DCAF15, ZNF219, KDELR1, FBXL19, CDT1, WBP2, MBD6, PPP1R9B,
CIRBP, SCYL1, PPP1R35, ATXN2L, NR2F6, PIP5K1C, TFE3, TSR3, PIK3R2, WIZ, CAPN15, VEGFB, YIPF2, ZNF703, METRN, LTBP3, GDI1, SART1, PACS1, SF1, CPTP, CIZ1, HNRNPUL1, IER5L, RABL6,
PRKACA, CSNK1G2, HCFC1R1, CSK, ATP6AP1, CDIPT, KMT2B, G3BP1, CCDC124, FZR1, SIPA1, MED16, B3GALT6, CDC42EP1, RAB11FIP3, ZNF768, BRI3, FAAP20, FNDC10, MGRN1, HSPBP1, WASH7P, TBKBP1, TCEA2, SRM,
SLC38A10, MRPS34, RPUSD1, IMPDH1, RNF187, SOX12, REPIN1, DRAP1, RARA, MARK4, PGP, YPEL3, CAMTA2, FASTK, STK11, ZFPM1, DUS1L, NPEPL1, ANKRD11, NAT14, PNPLA2, RPS9, NPRL3, GPX4, LRCH4,
INAFM1, EVA1B, CDK16, NDOR1, SHKBP1, ZNF503, CCDC85B, WASH2P, RBCK1, TAF6, MEN1, PPP1R14B, MLF2, UNC93B1, ANTKMT, CENPB, CYBA, TRAPPC1, TSPAN4, NAPA, MBD3, NAA10, DAPK3, MIF, RPL18,
BAG6, MZT2A, LRFN4, FAM50A, TNFRSF1A, TRIM8, SYMPK, AKAP8L, FOXP4, P2RY11, BAX, RANBP3, ULK1, CDC34, SAP25, ATP13A1, NME3, U2AF2, HAGHL, PRKD2, GLIS2, LTBP4, NFIC, MLST8, GAK,
SF3B4, SETD1A, CCDC97, ENTREP3, CLCN7, TBC1D17, NCLN, DMPK, MT-ND3, ZC3H3, RIPOR1, HGS, MRPL4, GTPBP6, ISYNA1, UBE2S, RNF44, DDRGK1, VPS51, AGPAT1, SBNO2, SCAND1, LRP3, BSG, DLGAP4
